Organism: Homo sapiens
Source: ChEA3, Enrichr query co-occurrence library
Content: the 300 genes that most often appear with the factor in gene lists submitted for enrichment analysis

Co-occurring genes (298):
NCOA3 BHLHE40 HOOK2 JARID2 LRIG1 PTP4A3 CHEK2 CHD7 ZFHX3 FZD9 PDPK1 EGR1 PXDN AURKB BCL6 CHD6 IGF1R SALL4 NFIA CELSR1 KLF6 HHAT HOOK1 RUNX1 FOS
DDIT4 DNMT3B SGK1 SLC2A3 CDK6 DDR2 TRIM71 RORA MEIS2 MYC NR4A2 LIN28B MELTF FANCA PRDM1 MYCN FGFR2 SEMA6A TCF7L2 PMAIP1 ATF3 CACNA1A HMGA1 POU2F1 FOXP1
CECR2 LIN28A ARID5B HMGA2 ARID3A PODXL BTG2 PBX1 PRKCSH NAV2 ARID3B TEAD1 SOX4 LPAR1 FOSL2 DST NFIB ALPL POLR1G PTCH1 PKN1 IGF2BP1 DPYSL2 GATD3 NEDD4L
BCL2L11 DNMT3A JAG1 SERPINB8 JUN CXADR ITM2C DUSP12 NR3C1 CDKN1A TGFBR3 SATB1 KIF5C FGFR1 DUSP6 RBFOX2 VEGFA TRAF3 ZFP36L1 TGIF1 TINAGL1 ATXN1 CCND2 CITED2 SOX2
BACH2 SMAD3 EFNA2 ZFP36L2 AHNAK RUNX1T1 VSIG2 SALL1 NELL2 FLNB PRTG ETS2 LCOR SH3PXD2A KLF4 ANK3 RREB1 RHOB MYO10 FOXN3 EPHA4 KIAA1217 TXNIP ETS1 ETV5
KDM6B CADM1 MRTFA THBS1 DLEC1 PBX3 POLR1B TET1 PLPP3 PLPPR3 IRS2 FKBP5 PCDH1 SLC2A1 HIC2 LEF1 CBX2 LAMC1 MEIS1 ACVR2B ATP8A1 THRB ZBTB20 EPAS1 ONECUT2
ESRRG CTDSP2 PROX1 FOXO1 LONP1 ID2 AKAP12 MITF SLC7A5 ZFHX4 ELOVL6 HIVEP3 PPARGC1B RABGAP1L CCN1 KIT NR4A1 PIGU IGF2BP3 MYBL2 GDF15 FZR1 SGK3 FIGN BCAT1
ARHGAP26 DNPEP CGNL1 BCL11A IGF2BP2 GLDC ZEB2 ELAVL2 FOXO3 GJA1 ARRDC3 CCND1 SLC7A8 EFNA5 DUSP5 FZD5 LPP NR5A2 AFF1 MEF2C ZMYND8 AUTS2 RBM47 IGF2 KLF9
DAPK1 SEMA6D TLE1 PLEKHA5 PAWR SPRY4 STX3 PAX6 DHRS3 SLC6A6 MYB KLF7 ENAH NFAT5 DUSP4 NSD1 MECOM SLC7A11 NR4A3 SOX5 ADCY1 SLC38A2 SLC7A1 ZIC2 MAP3K9
NDRG1 LIFR CCN2 KIF1A RGS2 NR2F2 SLC7A2 PITRM1 TIMP3 EBF1 TNRC6B TIAM1 ZEB1 GLI2 CRIM1 MAFB PDE4B NRP1 MAF PPM1H NEURL1 DPYSL3 SORBS1 ARL4C CXCR4
SOCS3 TGFB2 ITGA6 SLCO3A1 WWC1 SOX9 CCDC88C MTSS1 LDLR CDH2 ARHGAP42 RBMS1 LGALS12 RNF44 RARB PLAG1 PHLDB2 MEF2D RARA SOX6 COBL FOXK1 ALCAM FZD7 CELF2
EFNB2 EGLN3 FN1 STRBP HECA NUP210 GRB10 PDE4D NCOR2 IGFBP5 CHAC1 VAV3 RRAGD BEND4 PPARG GADD45A RAB11FIP4 RUNX2 NR5A1 PRNP SRCAP CGN FRAS1

Transcription factor: NR6A1 (nuclear receptor subfamily 6 group A member 1)
